Organism: Canis lupus familiaris
Source: Gene Ontology annotations
Aspect: cellular component
Evidence codes: IBA biological aspect of ancestor; IEA electronic annotation

Genes annotated directly (1):
- COL10A1: part of, IBA; IEA

GO term: collagen type X trimer
A collagen homotrimer of alpha1(X) chains; type X collagen triple helices form hexagonal networks (sheets).
Identifier: GO:0005599
Parent terms: is a network-forming collagen trimer; part of hexagonal collagen network
